# NEK3 (NIMA related kinase 3)

Organism: Homo sapiens
Source: KEA3, GTEx.coexp library
Content: genes co-expressed with the kinase across GTEx samples

Co-expressed genes (300):
ACR, ADAD2, ADAM2, ADAM30, ADAM32, AGBL5, AKAP19, AKR1E2, ALLC, ALMS1, ANGEL1, ANKAR, ANKRD30B, APH1B, ARHGEF10, ASPA, ASZ1, ATP8B5P, AURKC, AXDND1, AZIN2, BBIP1, BBX, BCL2L14, BRDT,
BTG4, C10orf90, C18orf54, C1orf167, C1orf94, C5orf47, C9orf43, CAPN11, CARD10, CATSPERD, CATSPERE, CATSPERT, CCDC112, CCDC116, CCDC121, CCDC14, CCDC150, CCDC158, CCDC171, CCDC172, CCDC178, CCDC42, CCDC82, CCDC88A, CCDC89,
CCER1, CCNY, CCNYL2, CDC14A, CEP112, CEP162, CFAP300, CHCT1, CLCN2, CLDN11, CLMN, CNTRL, COX6B2, COX8C, CPNE2, CRACD, CYB5R2, DAZL, DCAF4L2, DDX4, DDX43, DEUP1, DMRTB1, DMRTC2, DMTF1,
DNAAF8, DNAH1, DNAI4, DNAJC10, DNHD1, DNM1P46, DRC10, DSCR8, DUSP15, DYDC1, DYNLRB2, EFHB, EID3, ENTHD1, EPB41L2, EPHA10, EQTN, EXD1, FAHD2CP, FAM177A1, FAM178B, FAM225A, FAM225B, FAM228A, FAM229B,
FAM76B, FKBP6, FRYL, FSIP2, GAB4, GAL3ST1, GLB1L, GLIPR1L2, GPX4, H2AJ, HAGLR, HDAC2-AS2, HDGFL1, HIP1, HORMAD2, HOXD1, HSD17B3, HSF2BP, HSF5, HSPA2, IFT122, IFT88, IGSF11, IHO1, INF2,
ISYNA1, IZUMO4, JAM3, JHY, KCNA6, KCTD19, KIAA1328, KRABD1, LDHAL6B, LDHC, LEF1-AS1, LINC00466, LINC00477, LINC00567, LINC00639, LINC00661, LINC00668, LINC00837, LINC01016, LINC01019, LINC01030, LINC01098, LINC01206, LINC01224, LINC01606,
LINC01815, LINC01838, LINC02292, LINC02367, LINC02473, LINC02901, LRRC27, LRRC36, LRRC63, LRRC8C-DT, LRRCC1, LRTOMT, MAEL, MAJIN, MALINC1, MARCHF10, MCHR2-AS1, MEIOB, MEX3D, MIR663AHG, MMEL1, MOV10L1, MRPS31P5, MTMR2, MYADML,
NAA11, NASP, NBR1, NELFE, NRBP2, NUP210L, PACRGL, PCYT2, PDE8A, PFN4, PHF7, PHLDB1, PIWIL2, PJVK, PLAAT3, PLAAT5, PLEKHG4, PPP1R36, PPP3R2, PRPS1L1, PTGDS, PTK2, RBM44, RBM46, RBMXL2,
RGS22, RNASE1, RNF113B, RNF17, RNF32, RNF38, ROPN1, RPL10L, RPL39L, SAYSD1, SCCPDH, SDK2, SECISBP2L, SERPINB6, SESTD1, SH2D6, SH3TC2, SH3TC2-DT, SHC4, SHCBP1L, SLC25A31, SLC52A3, SLC6A16, SLC9B1, SLC9C2,
SLCO6A1, SMC1B, SORBS3, SOX30, SOX5, SPACA1, SPACA4, SPAG9, SPATA22, SPATA31C2, SPATA6, SPATA8, SPDYA, SPECC1, SPESP1, SPINK2, SPMIP5, SRD5A3-AS1, SSUH2, STARD9, STK31, STKLD1, STPG3, SYCE3, SYCP1,
SYCP2, SYCP3, TBC1D12, TBL2, TCAM1P, TCFL5, TCP10L3, TDRD10, TDRD7, TEKT3, TERB1, TEX14, TEX56P, TJAP1, TJP1, TKTL2, TMC7, TMEM215, TMEM225B, TP53TG5, TPD52L3, TRIM36, TSACC, TSGA10, TSPAN15,
TSPYL6, TTC21A, TTC23L, TTC29, TTLL10, TTLL5, TTLL6, TTLL9, TUBA3C, UBE2E2-DT, UBE2L5, ULK2, USP29, WDR48, WDR87, YBX2, ZCWPW1, ZEB2, ZFP91, ZMYM2, ZMYND10, ZNF541, ZNF846, ZPBP, ZPBP2
